# positive regulation of neuromuscular junction development

Organism: Canis lupus familiaris
Source: Gene Ontology annotations
Aspect: biological process
Evidence codes: IEA electronic annotation

Any process that activates or increases the frequency, rate or extent of neuromuscular junction development.

Genes annotated directly (1):
- DCTN1 (dynactin subunit 1): involved in, IEA

Identifier: GO:1904398
Synonyms: positive regulation of neuromuscular junction organization; up regulation of neuromuscular junction development; up regulation of neuromuscular junction organization; up-regulation of neuromuscular junction development; up-regulation of neuromuscular junction organization; upregulation of neuromuscular junction development
Parent terms: is a positive regulation of cellular component organization; is a regulation of neuromuscular junction development
Regulates: positively regulates neuromuscular junction development
